ARHGAP39 (Homo sapiens): relations recorded in curated interaction databases

ARHGAP39 interacts with AFDN (BioGRID) [PMID 34079125]; ALDH18A1 (BioGRID) [PMID 32203420]; ANKFY1 (BioGRID) [PMID 32203420]; ANP32A (BioGRID) [PMID 32203420]; ATP5PO (BioGRID) [PMID 32203420]; C12orf57 (IntAct/BioGRID) [PMID 32203420]; CALR (BioGRID) [PMID 32203420]; CALU (BioGRID) [PMID 32203420]; CAV1 (BioGRID) [PMID 34079125]; CDC42 (BioGRID) [PMID 31871319, 32203420]; CFTR (IntAct) [PMID 36012204]; CHCHD2 (BioGRID) [PMID 32203420]; CKAP4 (BioGRID) [PMID 32203420]; CKB (BioGRID) [PMID 32203420]; CNKSR2 (IntAct/BioGRID) [PMID 32203420]; CNKSR3 (IntAct/BioGRID) [PMID 28514442, 32203420, 33961781]; COBL (IntAct/BioGRID) [PMID 32203420]; CSNK2A2 (IntAct/BioGRID) [PMID 26496610]; CTDSPL (IntAct/BioGRID) [PMID 27880917]; DDB1 (BioGRID) [PMID 32203420]; DKC1 (IntAct/BioGRID) [PMID 32203420]; DLAT (BioGRID) [PMID 32203420]; DLD (BioGRID) [PMID 32203420]; DNAJB11 (BioGRID) [PMID 32203420]; EGLN3 (IntAct/BioGRID) [PMID 26972000].
ARHGAP39 interacts with ELOB (BioGRID) [PMID 32203420]; EPHA3 (IntAct/BioGRID) [PMID 35384245]; EPHA4 (IntAct) [PMID 31413325]; EPHA5 (IntAct/BioGRID) [PMID 35384245]; EPHA7 (IntAct/BioGRID) [PMID 35384245]; ESR1 (IntAct/BioGRID) [PMID 31527615]; ESR2 (BioGRID) [PMID 29509190]; FEN1 (BioGRID) [PMID 32203420]; FKBP4 (BioGRID) [PMID 32203420]; FLOT1 (BioGRID) [PMID 34079125]; GANAB (BioGRID) [PMID 32203420]; GID8 (BioGRID) [PMID 32203420]; GLUD1 (BioGRID) [PMID 32203420]; HMGA2 (BioGRID) [PMID 32203420]; HMGN1 (BioGRID) [PMID 32203420]; HMGN4 (IntAct/BioGRID) [PMID 32203420]; HNRNPL (BioGRID) [PMID 28611215]; HSPA5 (IntAct/BioGRID) [PMID 30021884]; HSPE1 (BioGRID) [PMID 32203420]; KATNA1 (IntAct/BioGRID) [PMID 26496610]; KCNE3 (BioGRID) [PMID 33961781]; KCNK3 (IntAct) [PMID 36012204]; KRAS (BioGRID) [PMID 34079125]; LDHB (BioGRID) [PMID 32203420]; LRP8 (IntAct/BioGRID) [PMID 26496610].
ARHGAP39 interacts with LYAR (IntAct/BioGRID) [PMID 32203420]; LYN (BioGRID) [PMID 34079125]; MARCKS (BioGRID) [PMID 32203420]; MCM3 (BioGRID) [PMID 32203420]; MRPS7 (BioGRID) [PMID 32203420]; NACA (BioGRID) [PMID 32203420]; NASP (BioGRID) [PMID 32203420]; NCAM2 (IntAct/BioGRID) [PMID 32203420]; NCK2 (BioGRID) [PMID 33961781]; NFKBIA (IntAct/BioGRID) [PMID 26496610]; NOP56 (BioGRID) [PMID 32203420]; OCLN (BioGRID) [PMID 34079125]; P4HB (BioGRID) [PMID 32203420]; PA2G4 (BioGRID) [PMID 32203420]; PARD3 (BioGRID) [PMID 34079125]; PCDHB15 (IntAct/BioGRID) [PMID 26496610]; PCNA (BioGRID) [PMID 32203420]; PDHA1 (BioGRID) [PMID 32203420]; PDIA3 (BioGRID) [PMID 32203420]; PEAK1 (IntAct/BioGRID) [PMID 32203420]; PIP (BioGRID) [PMID 33961781]; PKHD1 (BioGRID) [PMID 34079125]; PLEKHA4 (BioGRID) [PMID 31091453]; PPIB (BioGRID) [PMID 32203420]; PPP2R1A (BioGRID) [PMID 32203420].
ARHGAP39 interacts with PRDX2 (BioGRID) [PMID 32203420]; PRDX3 (BioGRID) [PMID 32203420]; PRDX4 (BioGRID) [PMID 32203420]; PRKCSH (BioGRID) [PMID 32203420]; PSMA1 (BioGRID) [PMID 32203420]; PSMA6 (BioGRID) [PMID 32203420]; PSMA7 (BioGRID) [PMID 32203420]; PSMB6 (BioGRID) [PMID 32203420]; PTMA (BioGRID) [PMID 32203420]; PTPN1 (IntAct/BioGRID) [PMID 26496610]; RAB4B (IntAct/BioGRID) [PMID 26496610]; RAC1 (BioGRID) [PMID 31871319, 32203420]; RAC2 (BioGRID) [PMID 31871319]; RAC3 (BioGRID) [PMID 31871319]; RCN1 (BioGRID) [PMID 32203420]; RHOA (BioGRID) [PMID 31871319]; RHOB (BioGRID) [PMID 31871319, 34079125]; RHOC (BioGRID) [PMID 31871319]; RHOD (BioGRID) [PMID 31871319]; RHOF (BioGRID) [PMID 31871319]; RHOG (BioGRID) [PMID 31871319]; RPN1 (BioGRID) [PMID 32203420]; SDHA (IntAct/BioGRID) [PMID 32203420]; SEPTIN7 (BioGRID) [PMID 32203420]; SHMT2 (BioGRID) [PMID 32203420].
ARHGAP39 interacts with SMARCC2 (IntAct/BioGRID) [PMID 32203420]; SNX27 (BioGRID) [PMID 34315543]; SPIN2B (IntAct/BioGRID) [PMID 26186194, 28514442, 33961781]; SRRM1 (IntAct/BioGRID) [PMID 32203420]; ST13 (BioGRID) [PMID 32203420]; STIP1 (BioGRID) [PMID 32203420]; TANC2 (IntAct/BioGRID) [PMID 32203420, 33961781]; TPI1 (BioGRID) [PMID 32203420]; TPM3 (BioGRID) [PMID 32203420]; TRIM25 (BioGRID) [PMID 29117863]; UBA1 (BioGRID) [PMID 32203420]; VIRMA (BioGRID) [PMID 29507755]; WDR6 (BioGRID) [PMID 32203420]; XRN2 (BioGRID) [PMID 32203420].